Organism: Homo sapiens
Source: DSigDB
Evidence: approved drug, PubChem bioassay activity

Targets (2):
- TDP1 (tyrosyl-DNA phosphodiesterase 1): Potency 23.715 uM
- AR (androgen receptor): Ratio Potency (uM) 2.39145 uM

Compound: Clindamycin palmitate HCl
